# histone acetylation

Organism: Homo sapiens
Source: Harmonizome dataset GO Biological Process Annotations 2015
Set type: biological process

The modification of a histone by the addition of an acetyl group. (Gene Ontology, GO_0016573)

Genes (96):
- ACTL6A (actin like 6A)
- APBB1 (amyloid beta precursor protein binding family B member 1)
- ATF2 (activating transcription factor 2)
- BRCA2 (BRCA2 DNA repair associated)
- BRD1 (bromodomain containing 1)
- BRD4 (bromodomain containing 4)
- BRD8 (bromodomain containing 8)
- BRPF1 (bromodomain and PHD finger containing 1)
- BRPF3 (bromodomain and PHD finger containing 3)
- CDYL (chromodomain Y like)
- CHD5 (chromodomain helicase DNA binding protein 5)
- CLOCK (clock circadian regulator)
- CPA4 (carboxypeptidase A4)
- CREBBP (CREB binding lysine acetyltransferase)
- CRTC2 (CREB regulated transcription coactivator 2)
- DMAP1 (DNA methyltransferase 1 associated protein 1)
- DR1 (down-regulator of transcription 1)
- ELP3 (elongator acetyltransferase complex subunit 3)
- ELP4 (elongator acetyltransferase complex subunit 4)
- EP300 (EP300 lysine acetyltransferase)
- EP400 (E1A binding protein p400)
- EPC1 (enhancer of polycomb 1)
- GTF3C4 (general transcription factor IIIC subunit 4)
- HAT1 (histone acetyltransferase 1)
- HCFC1 (host cell factor C1)
- ING3 (inhibitor of growth family member 3)
- ING4 (inhibitor of growth family member 4)
- ING5 (inhibitor of growth family member 5)
- IRF4 (interferon regulatory factor 4)
- JADE1 (jade family PHD finger 1)
- JADE2 (jade family PHD finger 2)
- JADE3 (jade family PHD finger 3)
- KANSL1 (KAT8 regulatory NSL complex subunit 1)
- KANSL2 (KAT8 regulatory NSL complex subunit 2)
- KANSL3 (KAT8 regulatory NSL complex subunit 3)
- KAT14 (lysine acetyltransferase 14)
- KAT2A (lysine acetyltransferase 2A)
- KAT2B (lysine acetyltransferase 2B)
- KAT5 (lysine acetyltransferase 5)
- KAT6A (lysine acetyltransferase 6A)
- KAT6B (lysine acetyltransferase 6B)
- KAT7 (lysine acetyltransferase 7)
- KAT8 (lysine acetyltransferase 8)
- KMT2A (lysine methyltransferase 2A)
- LDB1 (LIM domain binding 1)
- LEF1 (lymphoid enhancer binding factor 1)
- MAP3K7 (mitogen-activated protein kinase kinase kinase 7)
- MBD3 (methyl-CpG binding domain protein 3)
- MBIP (MAP3K12 binding inhibitory protein 1)
- MCRS1 (microspherule protein 1)
- MEAF6 (MYST/Esa1 associated factor 6)
- MECP2 (methyl-CpG binding protein 2)
- MED24 (mediator complex subunit 24)
- MORF4L1 (mortality factor 4 like 1)
- MSL1 (MSL complex subunit 1)
- MSL2 (MSL complex subunit 2)
- MSL3 (MSL complex subunit 3)
- MYOD1 (myogenic differentiation 1)
- NAA50 (N-alpha-acetyltransferase 50, NatE catalytic subunit)
- NAA60 (N-alpha-acetyltransferase 60, NatF catalytic subunit)
- NCOA1 (nuclear receptor coactivator 1)
- NCOA2 (nuclear receptor coactivator 2)
- NCOA3 (nuclear receptor coactivator 3)
- OGA (O-GlcNAcase)
- OGT (O-linked N-acetylglucosamine (GlcNAc) transferase)
- PCGF2 (polycomb group ring finger 2)
- PER1 (period circadian regulator 1)
- PHF20 (PHD finger protein 20)
- POLE3 (DNA polymerase epsilon 3, accessory subunit)
- POLE4 (DNA polymerase epsilon 4, accessory subunit)
- RUVBL1 (RuvB like AAA ATPase 1)
- RUVBL2 (RuvB like AAA ATPase 2)
- SAP130 (Sin3A associated protein 130)
- SGF29 (SAGA complex associated factor 29)
- SMARCA4 (SWI/SNF related BAF chromatin remodeling complex subunit ATPase 4)
- SPI1 (Spi-1 proto-oncogene)
- SRCAP (Snf2 related CREBBP activator protein)
- SUPT3H (SPT3 homolog, SAGA and STAGA complex component)
- SUPT7L (SPT7 like, STAGA complex subunit gamma)
- TADA1 (transcriptional adaptor 1)
- TADA2A (transcriptional adaptor 2A)
- TADA3 (transcriptional adaptor 3)
- TAF1 (TATA-box binding protein associated factor 1)
- TAF10 (TATA-box binding protein associated factor 10)
- TAF1L (TATA-box binding protein associated factor 1 like)
- TAF5 (TATA-box binding protein associated factor 5)
- TAF5L (TATA-box binding protein associated factor 5 like)
- TAF6L (TATA-box binding protein associated factor 6 like)
- TAF9 (TATA-box binding protein associated factor 9)
- TCF3 (transcription factor 3)
- TRIM16 (tripartite motif containing 16)
- TRRAP (transformation/transcription domain associated protein)
- USP22 (ubiquitin specific peptidase 22)
- WDR5 (WD repeat domain 5)
- YEATS2 (YEATS domain containing 2)
- YEATS4 (YEATS domain containing 4)

Link: http://amigo.geneontology.org/amigo/term/GO:0016573
